triglyceride catabolic process
Macaca mulatta, Gene Ontology annotations

The chemical reactions and pathways resulting in the breakdown of a triglyceride, any triester of glycerol.

Identifier: GO:0019433
Synonyms: triacylglycerol catabolic process; triacylglycerol catabolism; triglyceride breakdown; triglyceride catabolism; triglyceride degradation
Parent terms: is a triglyceride metabolic process; is a acylglycerol catabolic process
Aspect: biological process
Evidence codes: IBA biological aspect of ancestor; IEA electronic annotation

Genes annotated directly (5):
- LIPC (lipase C, hepatic type): involved in, IEA; IBA
- LIPE (lipase E, hormone sensitive type): involved in, IBA; IEA
- LPL (lipoprotein lipase): involved in, IEA; IBA
- PNPLA2 (patatin like phospholipase domain containing 2): involved in, IBA; IEA
- PNPLA3 (patatin like phospholipase domain containing 3): involved in, IBA; IEA

Genes annotated directly: involved in, IEA (6):
CPS1, MGLL, FABP1, FABP6, APOA5, FABP4

Genes annotated directly: involved in, IBA (9):
A0A5F8AAQ7, LIPG, PNLIP, PNLIPRP1, PNLIPRP2, PNLIPRP3, PNPLA1, PNPLA4, PNPLA5
